Dentatorubral pallidoluysian atrophy
Homo sapiens, Enrichr library Rare Diseases AutoRIF ARCHS4 Predictions

Set type: genes associated with a disease
Resource: https://amp.pharm.mssm.edu/geneshot/

Genes (200):
NRXN2, CIC, CADM3, TUBB4A, IDS, SNRNP70, ASPNAT, CLSTN3, MTURN, GABBR1, VAMP2, MAP4, BTBD2, KCNC3, AGAP3, PRRC2B, KIF5A, SNPH, ZC3H7B, ZMIZ2, PPP1R12C, SPTBN2, PLEKHM2, CALM3, CDC42BPB,
NDRG4, TAOK2, ARHGEF11, NGEF, ATXN7L3, STX1B, DYNLL2, PTPN23, STXBP1, PHYHIP, GDI1, SPTAN1, SKI, PPFIA3, SCN1B, KLC2, SLC22A17, ADGRB2, MTSS2, LMTK3, LGI3, PAQR6, CLPTM1, CPLX2, NISCH,
DNAJC5, KIFC2, ITPK1, TMEM151B, CPLX1, PIP5K1C, LAMP1, PPFIA4, PI4KA, GIT1, SPRYD3, RAP1GAP, MINK1, SLC8A2, NCS1, TOLLIP, GPRC5B, CAMK2B, TEF, TNK2, CLIP2, WBP2, SYP, SREBF2, CNTNAP1,
PPP2R2C, ANAPC2, UNC5A, ATN1, PDXK, FBXL16, PTPA, TNPO2, KIF1A, MADD, SH3GLB2, UPF1, USF2, ATP1A3, FBXO41, MCF2L, TOM1L2, BCL2L2, ARF3, SCAMP5, NFE2L1, SYN2, SLC25A23, GRINA, YWHAG,
ATP2B2, CAMTA2, ARL8A, NACC2, HCN2, MAPK8IP3, MAPK8IP1, ABR, NDRG2, CAMKK2, VSNL1, DIRAS1, SCAF1, PNMA8B, GAS7, CRTC1, CA11, PACSIN1, EPB41L1, ACAP3, SNCB, RP5-1187M17.10, PRKAR1B, GRIN1, NPTXR,
BSN, IGSF8, TBC1D9B, PKD1, NUCB1, TP53INP2, SYN1, MAPRE3, SLC12A5, IQSEC2, DNM1, PRKACA, CEND1, THRA, FAIM2, ZER1, TPPP, DCTN1, RNF187, SPTBN4, PPP3R1, PSD, MAP1A, ARHGEF25, MAPK8IP2,
SYNGR1, KCNT1, LYNX1, ABCA2, MEGF8, SLC17A7, CDK18, PDZD4, ATP6V0C, CLCN7, CTIF, DLG4, SNAP25, DNAJB2, RIMS3, KCNJ9, SGSM2, COBL, TPCN1, CEP170B, DAB2IP, SLC6A17, FAM168A, ARHGEF10L, ATP6V0A1,
PLEKHB1, GABRD, TMEM63B, DGKZ, MAP3K10, GNAO1, SIRPA, BRSK1, PRRC2A, GNB1, NCOR2, CAMK2A, ADAM11, HPCAL4, ADGRL1, SEPTIN5, FAM163B, KIAA0513, SBF1, NCDN, SIN3B, DAGLA, KCNH3, RALGDS, GSK3A
